protein binding (part 7 of 11)
Saccharomyces cerevisiae S288C, Gene Ontology annotations

Binding to a protein.

Identifier: GO:0005515
Synonyms: protein amino acid binding
Parent terms: is a binding
Child terms with annotated genes: SNARE binding (37); G-protein alpha-subunit binding (3); signaling receptor binding (3); calmodulin binding (14); profilin binding (2); cytoskeletal protein binding (114); transcription factor binding (73); enzyme binding (183); protein domain specific binding (19); clathrin binding (15); cyclin binding (6); heat shock protein binding (25); translation initiation factor binding (28); G-protein beta-subunit binding (4); G-protein gamma-subunit binding (1); ubiquitin-like protein binding (54); GTPase activating protein binding (2); histone binding (41); identical protein binding (197); ATP-dependent protein binding (1); phosphatidylinositol 3-kinase binding (1); transmembrane transporter binding (1); dynein light chain binding (1); dynein heavy chain binding (1); dynein intermediate chain binding (2); protein dimerization activity (75); calcium-dependent protein binding (1); cell adhesion molecule binding (4); protein kinase A binding (1); protein-folding chaperone binding (33); phosphoprotein binding (13); misfolded protein binding (12); dynein light intermediate chain binding (1); importin-alpha family protein binding (2); translation elongation factor binding (10); proline-rich region binding (1); scaffold protein binding (3); cullin family protein binding (4); modification-dependent protein binding (16); cargo receptor ligand activity (1); splicing factor binding (2)
Aspect: molecular function
Evidence codes: IDA direct assay; IPI physical interaction

Genes annotated directly, continued:
- TRS33: enables, IPI with BET3 (occurs in TRAPP complex) PMID:11805826; IPI with BET3 (occurs in TRAPP complex) PMID:16429126; IPI with BET3 (occurs in TRAPP complex) PMID:17110339; IPI with BET3 (occurs in TRAPP complex) PMID:18719252; 5 more
- ORC1 (origin recognition complex subunit 1): enables, IPI with ORC6 PMID:16429126; IPI with ORC4 PMID:16429126; IPI with ORC4 PMID:17825065; IPI with ORC4 PMID:18647841; 5 more
- DCP1: enables, IPI with DHH1 PMID:10688190; IPI with DCP2 PMID:10688190; IPI with DHH1 PMID:11283351; IPI with EDC3 PMID:11283351; 10 more
- SFB2: enables, IPI with SEC23 PMID:16429126; IPI with SEC23 PMID:18719252; IPI with SEC23 PMID:37968396
- PTH2: enables, IPI with RAD23 PMID:17082762; IPI with DSK2 PMID:17082762; IPI with DSK2 PMID:18719252
- PRP8: enables, IPI with SNP1 PMID:11425851; IPI with SNP1 PMID:11805837; IPI with AAR2 PMID:16429126; IPI with BRR2 PMID:16429126; 16 more
- TAF5: enables, IPI with TAF4 PMID:10788514; IPI with TAF6 PMID:11283351; IPI with TAF4 PMID:12582245; IPI with TAF2 PMID:16429126; 15 more
- AMN1: enables, IPI with TEM1 PMID:12628189
- DPB3: enables, IPI with DPB4 PMID:16429126; IPI with DPB4 PMID:18719252; IPI with DPB4 PMID:37968396
- MTC5: enables, IPI with SEC13 PMID:10688190; IPI with SEC13 PMID:25073740; IPI with SEC13 PMID:37968396
- CDC40: enables, IPI with PRP19 (occurs in spliceosomal complex) PMID:11884590; IPI with PRP19 (occurs in spliceosomal complex) PMID:16429126; IPI with PRP19 (occurs in spliceosomal complex) PMID:18719252; IPI with PRP19 (occurs in spliceosomal complex) PMID:21386897; 1 more
- ENP2: enables, IPI with HCA4 PMID:24357410; IPI with BFR2 PMID:24357410; IPI with BFR2 PMID:32943522; IPI with HCA4 PMID:37968396; 1 more
- NBP35: enables, IPI with CFD1 PMID:16314508; IPI with CFD1 PMID:17401378; IPI with CFD1 PMID:26182403; IPI with CFD1 PMID:37968396
- LEO1: enables, IPI with RTF1 PMID:11927560; IPI with CTR9 PMID:11927560; IPI with PAF1 PMID:12242279; IPI with RTF1 PMID:12242279; 9 more
- SET2: enables, IPI with UniProtKB:P61830 PMID:16959570; IPI with UniProtKB:P61830 PMID:22343720
- RBG1 (GTP-binding protein RBG1): enables, IPI with GIR2 PMID:10688190; IPI with GIR2 PMID:18719252; IPI with GIR2 PMID:37968396
- TWF1: enables, IPI with SRV2 PMID:18467557; IPI with SRV2 PMID:26458246; IPI with UniProtKB:P68135 PMID:26458246
- UBP3: enables, IPI with BRE5 PMID:16429126; IPI with BRE5 PMID:17632125; IPI with BRE5 PMID:18719252; IPI with CDC48 PMID:20508643; 5 more
- POP3: enables, IPI with POP4 (occurs in ribonuclease MRP complex) PMID:11880623; IPI with POP1 PMID:11880623; IPI with POP4 (occurs in ribonuclease MRP complex) PMID:15637077; IPI with POP1 PMID:16429126; 4 more
- SPA2: enables, IPI with AIP5 (part of budding cell apical bud growth; part of intracellular protein localization) PMID:31362951
- VPS51: enables, IPI with TLG1 (has input TLG1) PMID:12377769; IPI with TLG1 PMID:12377769; IPI with VPS54 PMID:12377769; IPI with VPS52 PMID:12686613; 7 more
- PFU1: enables, IPI with SKP1 PMID:11805837; IPI with SKP1 PMID:14747994
- LDB16: enables, IPI with SEI1 (occurs in lipid droplet) PMID:24434579; IPI with SEI1 (occurs in lipid droplet) PMID:37968396
- TIF34: enables, IPI with RPG1 PMID:11805837; IPI with PRT1 PMID:16429126; IPI with RPG1 PMID:16429126; IPI with TIF35 PMID:16429126; 15 more
- PRP21: enables, IPI with PRP11 PMID:10688190; IPI with PRP11 PMID:11283351; IPI with PRP11 PMID:16429126; IPI with PRP11 PMID:22314233; 2 more
- REV3: enables, IPI with REV7 PMID:16169844; IPI with REV7 PMID:19487673
- RPB5: enables, IPI with RPB2 PMID:16429126; IPI with RPA135 PMID:16429126; IPI with RPB2 PMID:17937913; IPI with RPB8 PMID:17937913; 39 more
- YSF3: enables, IPI with HSH155 (occurs in U2 snRNP) PMID:15565172; IPI with HSH155 (occurs in U2 snRNP) PMID:16314500
- YPD1 (Ypd1p): enables, IPI with SLN1 PMID:14656441; IPI with SSK1 PMID:18467557; IPI with SSK1 PMID:18719252
- CAF130: enables, IPI with BEM1 PMID:10688190; IPI with CDC39 PMID:11733989; IPI with BEM1 PMID:11743162; IPI with CDC39 PMID:11805826; 5 more
- RTT107: enables, IPI with MMS22 PMID:11805837; IPI with SLX4 PMID:16267268; IPI with MMS22 PMID:16569515; IPI with RTT101 PMID:20139071; 3 more
- VPS501: enables, IDA (part of regulation of TORC1 signaling; occurs in vacuolar membrane; has input IML1; has input SGD:S000217837) PMID:35098628
- GAL80: enables, IPI with GAL1 PMID:11964151; IPI with GAL4 PMID:11964151; IPI with GAL3 PMID:11964151; IPI with GAL4 PMID:21209940; 2 more
- RIM101: enables, IPI with RIM20 PMID:11698381; IPI with YSC84 PMID:14737190; IPI with LSB3 PMID:14737190; IPI with YSC84 PMID:19841731; 1 more
- SNO1: enables, IPI with SNZ1 PMID:10688190; IPI with SNZ1 PMID:14764090; IPI with SNZ1 PMID:18719252
- CBP6 (Cbp6p): enables, IPI with CBP3 (occurs in mitochondrion) PMID:21670217; IPI with CBP3 (occurs in mitochondrion) PMID:37968396
- CPR7: enables, IPI with HSP82 PMID:15766533; IPI with HSC82 PMID:15766533; IPI with HSP82 PMID:23396352; IPI with RPD3 PMID:8873448; 4 more
- TPO2: enables, IPI with TPO3 PMID:18467557; IPI with TPO3 PMID:31454312
- TRS65: enables, IPI with TRS130 PMID:20375281; IPI with TRS130 PMID:21453443; IPI with TRS130 PMID:37968396
- VTI1 (v-SNARE protein VTI1): enables, IPI with YKT6 PMID:10385523; IPI with VAM3 PMID:10385523; IPI with NYV1 PMID:10385523; IPI with TLG1 PMID:10397773; 18 more
- RNH202: enables, IPI with RNH203 PMID:10688190; IPI with RNH201 PMID:14734815; IPI with RNH201 PMID:16429126; IPI with RNH201 PMID:22004424; 3 more
- HEM12 (uroporphyrinogen decarboxylase HEM12): enables, IPI with RSP5 PMID:16606443
- REP1: enables, IPI with SGD:S000029674 (has input SGD:S000029674) PMID:28472368; IPI with UniProtKB:P03872 PMID:9393716
- COP1: enables, IPI with SEC28 (occurs in COPI vesicle coat) PMID:11805837; IPI with SEC27 (occurs in COPI vesicle coat) PMID:11805837; IPI with WBP1 PMID:14699056; IPI with SEC28 (occurs in COPI vesicle coat) PMID:14699056; 8 more
- RPP1: enables, IPI with POP4 (occurs in ribonuclease MRP complex) PMID:11880623; IPI with SNM1 PMID:11880623; IPI with POP1 PMID:11880623; IPI with POP4 (occurs in ribonuclease MRP complex) PMID:15637077; 6 more
- ADE12: enables, IPI with PRP40 PMID:16606443; IPI with RSP5 PMID:16606443
- SLA1: enables, IPI with PAN1 (occurs in actin cortical patch) PMID:10594004; IPI with END3 (occurs in actin cortical patch) PMID:10594004; IPI with ECM25 PMID:10688190; IPI with YSC84 PMID:10688190; 45 more
- EGD1: enables, IPI with EGD2 PMID:16926149; IPI with EGD2 PMID:18719252; IPI with EGD2 PMID:37968396
- YIF1: enables, IPI with VAM7 PMID:10688190; IPI with YPT35 PMID:10688190; IPI with YPT1 PMID:10970842; IPI with YPT31 PMID:10970842; 14 more
- SSH1: enables, IPI with SND3 PMID:16093310; IPI with ERV29 PMID:16093310; IPI with SND3 PMID:18467557; IPI with ERV29 PMID:18467557; 1 more
- JEM1: enables, IPI with MPS3 PMID:12493774
- XRN1: enables, IPI with LSM2 PMID:10900456; IPI with LSM4 PMID:10900456; IPI with DCP2 PMID:10900456; IPI with LSM2 PMID:16429126; 7 more
- ESC2: enables, IPI with RTT101 PMID:20139071; IPI with MMS1 PMID:20139071
- BTN2: enables, IPI with RHB1 PMID:12456008; IPI with YIF1 PMID:12615067; IPI with IST2 PMID:15701790
- PMS1: enables, IPI with MLH1 (occurs in nucleus) PMID:10570173; IPI with MLH1 (occurs in nucleus) PMID:16429126; IPI with MLH1 (occurs in nucleus) PMID:20080788; IPI with MLH1 (occurs in nucleus) PMID:23435383; 1 more
- ELF1: enables, IPI with SPN1 PMID:20818391; IPI with SPN1 PMID:37968396
- RPN2: enables, IPI with UBR1 PMID:10688918; IPI with SEM1 PMID:15572408; IPI with RPN13 PMID:16429126; IPI with RPN1 PMID:16429126; 6 more
- BEM4: enables, IPI with RHO1 PMID:8754839; IPI with RHO2 PMID:8754839; IPI with CDC42 PMID:8754839; IPI with RHO4 PMID:8754839; 1 more
- TYS1: enables, IPI with SMI1 PMID:11410349; IPI with SMI1 PMID:16362369
- RNT1: enables, IPI with SEN1 PMID:15121901
- DMA1: enables, IPI with CDC123 PMID:10688190; IPI with CDC123 PMID:18719252; IPI with CDC123 PMID:37968396
- PWP2: enables, IPI with UTP18 PMID:11805837; IPI with UTP21 (occurs in ribonucleoprotein complex) PMID:12150911; IPI with DIP2 (occurs in ribonucleoprotein complex) PMID:12150911; IPI with UTP18 PMID:16429126; 17 more
- ACK1: enables, IPI with RSP5 PMID:11283351; IPI with ROM2 PMID:16429126; IPI with RSP5 PMID:16606443; IPI with ROM2 PMID:18467557; 1 more
- SHG1: enables, IPI with SET1 (occurs in Set1C/COMPASS complex) PMID:11742990; IPI with SET1 (occurs in Set1C/COMPASS complex) PMID:19713935; IPI with SET1 (occurs in Set1C/COMPASS complex) PMID:21179020; IPI with SET1 (occurs in Set1C/COMPASS complex) PMID:37968396
- PTC7: enables, IPI with SEC14 PMID:18719252; IPI with SEC14 PMID:20489023; IPI with SEC14 PMID:23934110; IPI with SEC14 PMID:37968396
- CDC25: enables, IPI with MDS3 PMID:16429126; IPI with MDS3 PMID:19841731; IPI with RAS2 PMID:21073870; IPI with MDS3 PMID:37968396
- HOP1: enables, IPI with RED1 PMID:19959993
- TMA16 (Tma16p): enables, IPI with EBP2 PMID:25877921; IPI with NOP4 PMID:25877921; IPI with EBP2 PMID:37968396; IPI with NOP4 PMID:37968396
- BMH1: enables, IPI with UniProtKB:O92972-PRO_0000278742 PMID:10644344; IPI with BMH2 PMID:11805826; IPI with NTH1 PMID:11805837; IPI with BMH2 PMID:11805837; 13 more
- BUD23: enables, IPI with TRM112 PMID:25489090; IPI with TRM112 PMID:37968396
- MRP20: enables, IPI with MRPL40 PMID:21779004; IPI with MRPL40 PMID:37968396
- RIM15: enables, IPI with KIN2 PMID:20489023
- DOA1: enables, IPI with HSE1 PMID:11743162; IPI with CDC48 PMID:16429126; IPI with HSE1 PMID:18508771; IPI with CDC48 PMID:19805280; 4 more
- UBC13: enables, IPI with MMS2 PMID:11440714; IPI with MMS2 PMID:11805837; IPI with MMS2 PMID:16980971; IPI with MMS2 PMID:18467557; 2 more
- ECM5: enables, IPI with SNT2 PMID:16429126; IPI with RPD3 PMID:23878396; IPI with SNT2 PMID:23878396; IPI with SNT2 PMID:37968396
- GIP2: enables, IPI with SHO1 PMID:14737190; IPI with SHO1 PMID:19841731
- PRE6: enables, IPI with CIC1 (occurs in nucleus) PMID:11500370; IPI with PRE1 PMID:11805837; IPI with UniProtKB:P38937 PMID:16096059; IPI with PRE1 PMID:16429126; 10 more
- DIB1: enables, IPI with PRP6 PMID:10688190; IPI with PRP6 PMID:18719252; IPI with PRP6 PMID:37968396
- SSF2: enables, IPI with RRP15 PMID:18719252; IPI with RRP15 PMID:25877921; IPI with RRP15 PMID:37968396
- ADE16: enables, IPI with ADE17 PMID:16429126; IPI with ADE17 PMID:18467557; IPI with ADE17 PMID:31454312; IPI with ADE17 PMID:37968396
- TRR2: enables, IPI with TRR1 PMID:16429126; IPI with TRR1 PMID:18719252; IPI with TRR1 PMID:31454312; IPI with TRR1 PMID:37968396
- AAN1: enables, IPI with NST1 PMID:10688190; IPI with NST1 PMID:18719252; IPI with NST1 PMID:37968396
- ADY3: enables, IPI with SSP1 PMID:10688190; IPI with SPO21 PMID:10688190; IPI with SSP1 PMID:11283351; IPI with SPO21 PMID:11283351; 4 more
- AIM3 (Aim3p): enables, IPI with RVS167 PMID:10688190; IPI with RVS167 PMID:11283351; IPI with LSB1 PMID:11283351; IPI with YSC84 PMID:14737190; 9 more
- NOP12: enables, IPI with PRP43 PMID:16227579; IPI with NOP4 PMID:16429126; IPI with MAK5 PMID:16429126; IPI with NOC2 PMID:16429126; 17 more
- MSN4: enables, IPI with RPA12 (has input RPA12) PMID:27637775
- PXA2 (ATP-binding cassette long-chain fatty acid transporter PXA2): enables, IPI with ADH1 PMID:23831759; IPI with ARF1 PMID:23831759; IPI with GRX1 PMID:23831759; IPI with AHP1 PMID:23831759; 1 more
- ECM21: enables, IPI with RSP5 PMID:18976803; IPI with RSP5 PMID:20489023
- BEM2: enables, IPI with BUD14 PMID:11805826; IPI with BUD14 PMID:16107882; IPI with BUD14 PMID:16429126; IPI with BUD14 PMID:37968396
- GBP2: enables, IPI with NPL3 PMID:10896665; IPI with THP2 PMID:11805837; IPI with THP2 PMID:16429126; IPI with NPL3 PMID:31454312; 2 more
- ROD1 (Rod1p): enables, IPI with RSP5 PMID:12163175; IPI with RSP5 PMID:18976803; IPI with RSP5 PMID:20489023
- MID2: enables, IPI with ZEO1 PMID:12949174; IPI with SYP1 PMID:18467557; IPI with SYP1 PMID:19713939; IPI with APM4 (has input APM4) PMID:24460703
- TIM18: enables, IPI with TIM10 PMID:12637749; IPI with TIM10 PMID:17882259
- POP5: enables, IPI with POP4 (occurs in ribonuclease MRP complex) PMID:11880623; IPI with POP6 PMID:11880623; IPI with POP4 (occurs in ribonuclease MRP complex) PMID:15637077; IPI with POP6 PMID:16429126; 2 more
- FMP45: enables, IPI with HXT5 PMID:18467557; IPI with HXT5 PMID:37968396
- RPP2B: enables, IPI with RPP0 PMID:12410829; IPI with RPP1A PMID:12410829; IPI with RPP2A PMID:31454312; IPI with RPP0 PMID:37968396; 2 more
- TRP3: enables, IPI with TRP2 PMID:16429126; IPI with TRP2 PMID:18719252; IPI with TRP2 PMID:37968396
- MND2: enables, IPI with CDC23 (occurs in anaphase-promoting complex) PMID:12477395; IPI with APC1 (occurs in anaphase-promoting complex) PMID:12477395; IPI with APC4 (occurs in anaphase-promoting complex) PMID:12477395; IPI with APC5 (occurs in anaphase-promoting complex) PMID:12477395; 15 more
- SQS1: enables, IPI with PRP43 PMID:16227579; IPI with PRP43 PMID:16429126; IPI with PRP43 PMID:19927118; IPI with PRP43 PMID:20512115; 6 more
- RPS9A: enables, IPI with RPS9B PMID:31454312; IPI with RPS9B PMID:37968396
- SRB5: enables, IPI with MED8 PMID:10688190; IPI with MED8 PMID:15356001; IPI with SRB2 PMID:15477388; IPI with MED8 PMID:15477388; 7 more
- CMR1: enables, IPI with YSC84 PMID:14737190; IPI with LSB3 PMID:14737190; IPI with YSC84 PMID:19841731; IPI with LSB3 PMID:19841731
- CAB2: enables, IPI with CAB3 PMID:23789928; IPI with CAB4 PMID:23789928
- ELP4: enables, IPI with IKI3 (occurs in transcription elongation factor complex) PMID:11435442; IPI with IKI1 (occurs in transcription elongation factor complex) PMID:11689709; IPI with ELP2 (occurs in transcription elongation factor complex) PMID:11689709; IPI with ELP6 (occurs in transcription elongation factor complex) PMID:11689709; 19 more
- EMP47: enables, IPI with EMP46 PMID:16429126; IPI with EMP46 PMID:31454312; IPI with EMP46 PMID:37968396
- MPE1: enables, IPI with CFT1 PMID:16429126; IPI with CFT1 PMID:25135474; IPI with CFT1 PMID:37070168; IPI with CFT1 PMID:37968396
- RET2: enables, IPI with RET3 PMID:16429126; IPI with RET3 PMID:18467557; IPI with RET3 PMID:37968396
- CNM1: enables, IDA (part of organelle localization by membrane tethering; occurs in nuclear envelope; occurs in mitochondrial outer membrane; occurs in organelle membrane contact site) PMID:34694322
- SWD3: enables, IPI with SWD1 (occurs in Set1C/COMPASS complex) PMID:10688190; IPI with SWD1 (occurs in Set1C/COMPASS complex) PMID:11742990; IPI with SWD1 (occurs in Set1C/COMPASS complex) PMID:16429126; IPI with SWD1 (occurs in Set1C/COMPASS complex) PMID:21179020; 1 more
- SHR5: enables, IPI with ERF2 PMID:12193598
- VIK1 (Vik1p): enables, IPI with KAR3 PMID:10087265; IPI with KAR3 PMID:14742714; IPI with KAR3 PMID:17382884
- RPL39: enables, IPI with UniProtKB:O55091 PMID:22404850
- TPD3: enables, IPI with FAR11 PMID:10688190; IPI with FAR11 PMID:18719252; IPI with FAR11 PMID:37968396
- TIM44: enables, IPI with TIM23 (occurs in mitochondrion) PMID:15797382; IPI with TIM23 (occurs in mitochondrion) PMID:16107694; IPI with SSC1 PMID:16429126; IPI with TIM17 PMID:16977310; 7 more
- RED1: enables, IPI with HOP1 PMID:19959993; IPI with SMT3 PMID:19959993; IPI with SMT3 PMID:20534433
- RFC3: enables, IPI with RAD24 PMID:10660302; IPI with CTF8 PMID:11389843; IPI with CTF18 PMID:11486023; IPI with RAD24 PMID:11805837; 12 more
- ARP9 (Arp9p): enables, IPI with ARP7 PMID:12805231; IPI with ARP7 (occurs in SWI/SNF complex) PMID:12805231; IPI with ARP7 (occurs in SWI/SNF complex) PMID:15506919; IPI with NPL6 PMID:16204215; 4 more
- PRE3: enables, IPI with PRE2 PMID:11595789; IPI with PRE2 PMID:16429126; IPI with PRE2 PMID:37968396
- AFG2: enables, IPI with NUP116 PMID:23185031; IPI with RLP24 PMID:23185031; IPI with RLP24 PMID:24371142
- CLG1: enables, IPI with PHO85 PMID:10688190; IPI with SSA1 PMID:23217712; IPI with PHO85 PMID:9032248
- PEX7: enables, IPI with POT1 PMID:10688190; IPI with PEX18 PMID:10688190; IPI with PEX21 PMID:10688190; IPI with PEX18 PMID:11283351; 10 more
- CLA4: enables, IPI with CDC24 PMID:11113154; IPI with BEM1 PMID:11113154; IPI with MYO5 PMID:14737190; IPI with BEM1 PMID:19841731; 5 more
- HDA1 (histone deacetylase HDA1): enables, IPI with HDA3 PMID:11287668; IPI with HDA2 PMID:11287668; IPI with HDA3 PMID:16429126; IPI with HDA2 PMID:16429126; 4 more
- TOM40: enables, IPI with TOM20 (occurs in mitochondrion; occurs in mitochondrial outer membrane translocase complex) PMID:11276259; IPI with TOM22 (occurs in mitochondrion; occurs in mitochondrial outer membrane translocase complex) PMID:11276259; IPI with TIM50 PMID:14690591; IPI with TOM22 (occurs in mitochondrion; occurs in mitochondrial outer membrane translocase complex) PMID:16093310; 10 more
- CTF19: enables, IPI with MCM22 (occurs in COMA complex) PMID:11782448; IPI with MCM16 (occurs in COMA complex; occurs in kinetochore) PMID:11782448; IPI with CTF3 (occurs in COMA complex) PMID:11782448; IPI with MCM16 (occurs in COMA complex; occurs in kinetochore) PMID:12408861; 4 more
- PEP8: enables, IPI with VPS17 PMID:15965486; IPI with VPS5 PMID:16429126; IPI with VPS17 PMID:18467557; IPI with VPS5 PMID:18467557; 2 more
- AOS1: enables, IPI with UBA2 PMID:11805826; IPI with UBA2 PMID:16429126; IPI with UBA2 PMID:20164921; IPI with UBA2 PMID:37968396
- SAS10: enables, IPI with MPP10 PMID:11283351; IPI with MPP10 PMID:12068309; IPI with UTP25 PMID:20528918; IPI with UTP25 PMID:20884785; 25 more
- NPA3: enables, IPI with GPN2 PMID:10688190; IPI with GPN2 PMID:14690591; IPI with RPB2 PMID:16429126; IPI with RPB2 PMID:18467557; 2 more
- PFS1: enables, IPI with NAS2 PMID:10688190; IPI with NAS2 PMID:18719252
- CDC45: enables, IPI with MRC1 PMID:12944972; IPI with TOF1 PMID:12944972; IPI with MCM10 PMID:15201046; IPI with SLD3 PMID:17167415; 7 more
- PRE2: enables, IPI with SCL1 PMID:11081519; IPI with PRE1 PMID:11595789; IPI with PUP3 PMID:11595789; IPI with PRE3 PMID:11595789; 36 more
- RPN12: enables, IPI with RPN8 PMID:11595789; IPI with RPT3 PMID:11742986; IPI with RPT3 PMID:11805837; IPI with RPT3 PMID:16429126; 3 more
- NFU1: enables, IPI with ACO2 PMID:37968396
- UCC1: enables, IPI with SKP1 PMID:10688190; IPI with SKP1 PMID:14747994; IPI with SKP1 PMID:17141224
- PPH21: enables, IPI with TAP42 PMID:10329624; IPI with PPE1 PMID:11805837; IPI with TAP42 PMID:11805837; IPI with TAP42 PMID:16874307; 6 more
- CET1: enables, IPI with CEG1 PMID:10428848; IPI with CEG1 PMID:12419231; IPI with CEG1 PMID:16429126; IPI with CEG1 PMID:18719252; 2 more
- GPH1: enables, IPI with PRP40 PMID:16606443; IPI with RSP5 PMID:16606443
- IOC2: enables, IPI with ISW1 (has input ISW1) PMID:12482963; IPI with ISW1 (occurs in Isw1 complex) PMID:12482963; IPI with ISW1 (occurs in Isw1 complex) PMID:37968396
- NAS2: enables, IPI with PFS1 PMID:10688190; IPI with RPT5 PMID:18719252; IPI with PFS1 PMID:18719252; IPI with RPT5 PMID:19446322; 2 more
- YDJ1: enables, IPI with SGT2 PMID:17441508; IPI with MDY2 PMID:17441508; IPI with UniProtKB:Q7LKB1 PMID:18833196
- TKL2: enables, IPI with TKL1 PMID:16429126; IPI with TKL1 PMID:31454312; IPI with TKL1 PMID:37968396
- YDL086W: enables, IPI with PRP40 PMID:16606443
- SNP1: enables, IPI with PRP8 PMID:11425851; IPI with EXO84 PMID:11425851; IPI with PRP8 PMID:11805837
- GSY2: enables, IPI with GSY1 PMID:16429126; IPI with GLG1 PMID:18467557; IPI with GLG1 PMID:28183979; IPI with GSY1 PMID:31454312; 2 more
- CHC1 (clathrin heavy chain): enables, IPI with APL2 PMID:10564262; IPI with CLC1 PMID:16429126; IPI with SLA1 PMID:18467557; IPI with SLA1 PMID:20150898; 3 more
- KEI1: enables, IPI with AUR1 PMID:19726565; IPI with AUR1 PMID:37968396
- HSH49 (U2 snRNP complex subunit HSH49): enables, IPI with LSM8 PMID:10688190; IPI with LSM8 PMID:10900456; IPI with CUS1 (occurs in U2 snRNP) PMID:16314500; IPI with CUS1 (occurs in U2 snRNP) PMID:26393790; 2 more
- GCN5: enables, IPI with ADA2 PMID:10490601; IPI with ADA2 PMID:10688190; IPI with ADA2 PMID:11805837; IPI with HFI1 PMID:11805837; 21 more
- NEM1: enables, IPI with SPO7 PMID:16429126; IPI with SPO7 PMID:37968396; IPI with SPO7 PMID:9822591
- UTP10: enables, IPI with UTP7 (occurs in ribonucleoprotein complex) PMID:11805837; IPI with MPP10 (occurs in ribonucleoprotein complex) PMID:12068309; IPI with UTP7 (occurs in ribonucleoprotein complex) PMID:12150911; IPI with MPP10 (occurs in ribonucleoprotein complex) PMID:12150911; 30 more
- MST28: enables, IPI with MST27 PMID:10688190; IPI with MST27 PMID:16093310; IPI with MST27 PMID:18719252; IPI with MST27 PMID:31454312
- THI21: enables, IPI with RSP5 PMID:11805837; IPI with RSP5 PMID:16606443
- VPS54: enables, IPI with VPS52 PMID:10637310; IPI with VPS53 PMID:10637310; IPI with VPS51 PMID:12377769; IPI with VPS52 PMID:12377769; 10 more
- FET5: enables, IPI with FTH1 PMID:10608875; IPI with FTH1 PMID:16093310; IPI with FTH1 PMID:16429126; IPI with FTH1 PMID:16522632; 2 more
- NUP57: enables, IPI with NSP1 PMID:10688190; IPI with NUP49 PMID:10688190; IPI with NSP1 PMID:16429126; IPI with NIC96 PMID:16429126; 23 more
- CFD1: enables, IPI with NBP35 PMID:16314508; IPI with NBP35 PMID:17401378; IPI with NBP35 PMID:26182403; IPI with NBP35 PMID:37968396
- URB2: enables, IPI with URB1 PMID:16429126; IPI with DBP6 PMID:16429126; IPI with RSA3 PMID:16429126; IPI with URB1 PMID:25877921; 5 more
- NSE1: enables, IPI with SMC5 (occurs in Smc5-Smc6 complex) PMID:11927594; IPI with SMC6 (occurs in Smc5-Smc6 complex) PMID:11927594; IPI with NSE3 PMID:14690591; IPI with SMC5 (occurs in Smc5-Smc6 complex) PMID:14690591; 2 more
- GUS1: enables, IPI with ARC1 PMID:16429126; IPI with ARC1 PMID:23161686; IPI with ARC1 PMID:37968396
- KEX1: enables, IPI with KEX2 PMID:18467557; IPI with CHS3 PMID:18467557; IPI with TVP38 PMID:18467557; IPI with AKR1 PMID:18467557; 4 more
- APM2: enables, IPI with APL2 PMID:10564262; IPI with APL2 PMID:10688190; IPI with APL2 PMID:11805826; IPI with APL2 PMID:16429126; 1 more
- YTH1: enables, IPI with FIP1 PMID:10688190; IPI with FIP1 PMID:12626716; IPI with YSH1 PMID:12626716; IPI with FIP1 PMID:16429126; 4 more
- PHB1: enables, IPI with PHB2 PMID:12237468; IPI with PHB2 PMID:16429126; IPI with PHB2 PMID:37968396
- VPS72: enables, IPI with HTZ1 PMID:14645854; IPI with HTZ1 PMID:15045029; IPI with HTZ1 PMID:16299513; IPI with HTZ1 PMID:21179020; 1 more
- ABP1: enables, IPI with RVS167 PMID:10388809; IPI with HUA2 PMID:10688190; IPI with HUA2 PMID:11283351; IPI with SRV2 (occurs in actin cortical patch) PMID:11668184; 54 more
- UFE1: enables, IPI with SLY1 PMID:10688190; IPI with USE1 PMID:12853481; IPI with SEC20 PMID:16429126; IPI with TIP20 PMID:16429126; 9 more
- PEX14: enables, IPI with PEX13 (occurs in peroxisome) PMID:10087260; IPI with FRQ1 PMID:10688190; IPI with PEX13 (occurs in peroxisome) PMID:12453410; IPI with PEX13 (occurs in peroxisome) PMID:12595255; 22 more
- SIP1 (Sip1p): enables, IPI with SNF4 PMID:11805837; IPI with SNF4 PMID:16429126; IPI with SNF4 PMID:20489023; IPI with SNF4 PMID:37968396
- MED6: enables, IPI with SRB4 PMID:15477388; IPI with SRB4 PMID:16429126; IPI with SRB4 PMID:20154708; IPI with SRB4 PMID:21725323; 2 more
- CDC53: enables, IPI with SKP1 (occurs in SCF ubiquitin ligase complex) PMID:10688190; IPI with DCN1 PMID:10688190; IPI with SAF1 PMID:11283612; IPI with SKP1 (occurs in SCF ubiquitin ligase complex) PMID:11283612; 40 more
- DYN1: enables, IPI with SMC1 PMID:11087867; IPI with DYN3 PMID:15642746; IPI with PAC11 PMID:23761070; IPI with DYN2 PMID:23761070; 2 more
- MET18: enables, IPI with CIA1 PMID:11805837; IPI with CIA1 PMID:14690591; IPI with UniProtKB:P38829 PMID:16429126; IPI with CIA1 PMID:16429126; 11 more
- NOG1: enables, IPI with NOP7 PMID:11583614; IPI with ERB1 PMID:11805837; IPI with RPL5 PMID:16429126; IPI with RPF2 PMID:16429126; 39 more
- MET30: enables, IPI with MET4 PMID:10637232; IPI with SKP1 PMID:10637232; IPI with SKP1 PMID:10688190; IPI with SRL2 PMID:10688190; 19 more
- RPL36B: enables, IPI with GYL1 PMID:16429126
- UFO1: enables, IPI with SKP1 PMID:10688190; IPI with SKP1 PMID:11805837; IPI with SKP1 PMID:14747994; IPI with SKP1 PMID:19882662; 1 more
- HTB2: enables, IPI with STH1 PMID:12697820
- FET3 (ferroxidase FET3): enables, IPI with FTR1 (occurs in plasma membrane) PMID:16522632; IPI with FTR1 (occurs in plasma membrane) PMID:18467557
- HRT1: enables, IPI with YAK1 PMID:10688190; IPI with YIL001W PMID:10688190; IPI with YBP2 PMID:10688190; IPI with CDC53 (occurs in SCF ubiquitin ligase complex) PMID:11283612; 24 more
- MET10: enables, IPI with MET5 PMID:16429126; IPI with MET18 PMID:22678362; IPI with MET5 PMID:37968396
- CSR2: enables, IPI with RSP5 PMID:18976803; IPI with RSP5 PMID:20489023
- AIM4: enables, IPI with URN1 PMID:10688190; IPI with URN1 PMID:18719252; IPI with URN1 PMID:21386897; IPI with URN1 PMID:37968396
- TPK2: enables, IPI with TPK3 PMID:11805837; IPI with BCY1 PMID:11805837; IPI with TPK3 PMID:16429126; IPI with BCY1 PMID:16429126; 6 more
- NUP157: enables, IPI with NUP53 PMID:10688190; IPI with NUP170 PMID:21784248; IPI with NUP53 PMID:21784248; IPI with NUP170 PMID:37968396; 1 more
- CSM2: enables, IPI with PSY3 PMID:10688190; IPI with PSY3 PMID:18719252; IPI with PSY3 PMID:22749910
- ROT2: enables, IPI with GTB1 PMID:16373354; IPI with GTB1 PMID:16429126
- NOP6: enables, IPI with CBF5 PMID:11805837; IPI with CBF5 PMID:37968396
- KIP2: enables, IPI with SPC29 PMID:11087867
- TFS1: enables, IPI with PRC1 PMID:16429126; IPI with PRC1 PMID:37968396
- RAD54: enables, IPI with RAD51 PMID:18430956; IPI with RAD51 PMID:23624404
- SLD7: enables, IPI with SLD3 PMID:21487389; IPI with SLD3 PMID:37968396
- GTA1: enables, IPI with NNF2 PMID:11087867; IPI with NNF2 PMID:16429126; IPI with NNF2 PMID:37968396
- BNI4: enables, IPI with GLC7 PMID:10688190; IPI with GLC7 (has input GLC7) PMID:12529424; IPI with HSP82 PMID:15766533; IPI with GLC7 PMID:16429126; 5 more
- VPS20 (ESCRT-III subunit protein VPS20): enables, IPI with VPS4 PMID:12953057; IPI with SRN2 (has input SRN2) PMID:15086794; IPI with VPS25 (occurs in membrane) PMID:18719252; IPI with SNF7 (occurs in cytoplasm) PMID:19135892; 4 more
- REC102: enables, IPI with REC104 PMID:14992724; IPI with REC104 PMID:15044957; IPI with REC104 PMID:17558514
- SPE3: enables, IPI with SPE4 PMID:16429126; IPI with SPE4 PMID:18719252; IPI with SPE4 PMID:37968396
- SUM1: enables, IPI with HST1 (occurs in histone deacetylase complex) PMID:12612074; IPI with RFM1 (occurs in histone deacetylase complex) PMID:12612074; IPI with HMT1 PMID:22997150; IPI with HST1 (occurs in histone deacetylase complex) PMID:37968396; 1 more
- SPP1: enables, IPI with SWD2 (occurs in Set1C/COMPASS complex) PMID:11742990; IPI with SWD2 (occurs in Set1C/COMPASS complex) PMID:16429126; IPI with REC107 PMID:23160953; IPI with SWD2 (occurs in Set1C/COMPASS complex) PMID:37968396
- MUS81: enables, IPI with MMS4 PMID:11139495; IPI with MMS4 PMID:11805837; IPI with MMS4 PMID:17363897
- PMT3: enables, IPI with PMT1 PMID:12551906
- CEP3: enables, IPI with CTF13 PMID:15090617; IPI with RAD53 PMID:26829389; IPI with CTF13 PMID:37968396
- FMP46: enables, IPI with RSP5 PMID:16606443
- NOP13: enables, IPI with NOP4 PMID:11805837; IPI with NOP4 PMID:25877921
- RHO4: enables, IPI with BEM4 PMID:8754839
- NMD4: enables, IPI with NAM7 PMID:37070168; IPI with NAM7 PMID:37968396
- TSC11: enables, IPI with TOR2 PMID:12408816; IPI with LST8 PMID:12408816; IPI with TOR2 PMID:14736892; IPI with LST8 PMID:14736892; 1 more
- DAM1: enables, IPI with DUO1 (occurs in kinetochore) PMID:10688190; IPI with DAD1 (occurs in DASH complex; occurs in kinetochore; occurs in kinetochore) PMID:12408861; IPI with CBF2 (occurs in kinetochore) PMID:12925767; IPI with CTF13 (occurs in kinetochore) PMID:12925767; 18 more
- RAD1: enables, IPI with RAD10 PMID:11805837; IPI with RAD14 PMID:11805837; IPI with SAW1 PMID:11805837; IPI with SAW1 PMID:16429126; 11 more
- RPB7: enables, IPI with RPB4 PMID:15591044; IPI with RPB4 PMID:16429126; IPI with RPB4 PMID:16964259; IPI with RPB4 PMID:17937913; 5 more
- EMC2: enables, IPI with TOM5 PMID:25313861
- PFK2: enables, IPI with PFK1 PMID:11805837; IPI with PFK1 PMID:12051897; IPI with PFK1 PMID:16429126; IPI with RSP5 PMID:16606443; 3 more
- GAL1: enables, IPI with GAL80 PMID:11964151
- YPI1: enables, IPI with GLC7 PMID:11805837; IPI with GLC7 PMID:14690591; IPI with SDS22 PMID:14690591; IPI with GLC7 PMID:17142459; 4 more
- STP22: enables, IPI with HSE1 PMID:11743162; IPI with LSB3 PMID:14737190; IPI with MVB12 (occurs in ESCRT I complex) PMID:16429126; IPI with VPS28 PMID:16429126; 21 more
- MPC3: enables, IPI with MPC1 (occurs in mitochondrion) PMID:22628558; IPI with MPC1 (occurs in mitochondrion) PMID:25672363; IPI with MPC1 (occurs in mitochondrion) PMID:35278701
- AXL2: enables, IPI with BUD5 PMID:11313501; IPI with BUD3 PMID:17460121; IPI with BUD4 PMID:17460121
- PUB1: enables, IPI with SGN1 PMID:11805837; IPI with SGN1 PMID:16429126; IPI with SGN1 PMID:18467557
- SUI1: enables, IPI with NIP1 PMID:10688190; IPI with NIP1 PMID:11805837; IPI with TIF11 PMID:24319994; IPI with NIP1 PMID:37968396
- NSP1: enables, IPI with NUP57 PMID:10688190; IPI with UniProtKB:Q14974 PMID:12372823; IPI with NUP82 PMID:16429126; IPI with NUP57 PMID:16429126; 14 more
- RRN11: enables, IPI with RRN6 PMID:37968396; IPI with RRN7 PMID:37968396; IPI with SPT15 PMID:8702872; IPI with RRN6 PMID:8702872; 3 more
- OST3 (dolichyl-diphosphooligosaccharide--protein glycotransferase OST3): enables, IPI with OST4 PMID:10677492; IPI with STT3 PMID:12810948; IPI with OST4 PMID:16754853; IPI with OST4 PMID:29301962; 2 more
- IMD3: enables, IPI with PRP22 PMID:16429126; IPI with IMD4 PMID:16429126; IPI with IMD4 PMID:18467557; IPI with IMD4 PMID:18719252; 3 more
- DAS1: enables, IPI with SKP1 (occurs in SCF ubiquitin ligase complex) PMID:11283612; IPI with SKP1 (occurs in SCF ubiquitin ligase complex) PMID:11805837; IPI with SKP1 (occurs in SCF ubiquitin ligase complex) PMID:14747994
